Organism: Xenopus tropicalis
Source: Alliance of Genome Resources disease annotations
Evidence codes: IEA electronic annotation

Associated genes (57):
- akr1c2 (aldo-keto reductase family 1, member C2): marker via orthology, IEA based on AKR1C3 (Hsa)
- akr1c3 (aldo-keto reductase family 1, member C3): marker via orthology, IEA based on AKR1C3 (Hsa)
- akr1c4 (aldo-keto reductase family 1, member C4): marker via orthology, IEA based on AKR1C3 (Hsa)
- anxa1 (annexin A1 gene 1): marker via orthology, IEA based on ANXA1 (Hsa)
- anxa1.3 (annexin A1 gene 3): marker via orthology, IEA based on ANXA1 (Hsa)
- ar (androgen receptor): marker via orthology, IEA based on AR (Hsa)
- areg (Amphiregulin): marker via orthology, IEA based on AREG (Hsa)
- bcl2 (B-cell CLL/lymphoma 2): marker via orthology, IEA based on BCL2 (Hsa)
- birc5 (baculoviral IAP repeat containing 5): marker via orthology, IEA based on BIRC5 (Hsa)
- bnip3 (BCL2/adenovirus E1B 19kDa interacting protein 3): marker via orthology, IEA based on BNIP3 (Hsa)
- brca1 (breast cancer 1): marker via orthology, IEA based on Brca1 (Rno)
- brca2 (BRCA2, DNA repair associated): implicated via orthology, IEA based on BRCA2 (Hsa) | marker via orthology, IEA based on Brca2 (Rno)
- casp6 (caspase 6): marker via orthology, IEA based on CASP6 (Hsa)
- ccnd1 (cyclin D1): marker via orthology, IEA based on CCND1 (Hsa)
- ccnd2 (cyclin D2): implicated via orthology, IEA based on CCND2 (Hsa)
- cdkn1a (cyclin-dependent kinase inhibitor 1A): marker via orthology, IEA based on CDKN1A (Hsa)
- erbb2 (erb-b2 receptor tyrosine kinase 2): marker via orthology, IEA based on ERBB2 (Hsa)
- erbb3 (erb-b2 receptor tyrosine kinase 3): marker via orthology, IEA based on ERBB3 (Hsa)
- erbb4 (erb-b2 receptor tyrosine kinase 4): marker via orthology, IEA based on ERBB4 (Hsa)
- fosl1 (FOS-like antigen 1): marker via orthology, IEA based on FOSL1 (Hsa)
- hif1a (hypoxia inducible factor 1 subunit alpha): marker via orthology, IEA based on HIF1A (Hsa)
- kdrl (kinase insert domain receptor like): marker via orthology, IEA based on FLT1 (Hsa)
- LOC100494522 (aldo-keto reductase family 1 member C1 homolog): marker via orthology, IEA based on AKR1C3 (Hsa)
- LOC100496615 (sialic acid-binding lectin): marker via orthology, IEA based on ANG (Hsa)
- LOC101733893 (prostaglandin-E(2) 9-reductase-like): marker via orthology, IEA based on AKR1C3 (Hsa)
- LOC116406435 (aldo-keto reductase family 1 member C15-like): marker via orthology, IEA based on AKR1C3 (Hsa)
- LOC116408900 (progesterone receptor-like): marker via orthology, IEA based on PGR (Hsa)
- LOC116409681 (aldo-keto reductase family 1 member C15-like): marker via orthology, IEA based on AKR1C3 (Hsa)
- LOC734139 (novel aldo-keto reductase family 1 c (akr1c) protein): marker via orthology, IEA based on AKR1C3 (Hsa)
- mmp2 (matrix metallopeptidase 2): marker via orthology, IEA based on MMP2 (Hsa)
- mmp9.2 (matrix metallopeptidase 9 gene 2): marker via orthology, IEA based on MMP9 (Hsa)
- notch4 (notch 4): implicated via orthology, IEA based on NOTCH4 (Hsa)
- pak2 (p21 protein (Cdc42/Rac)-activated kinase 2): implicated via orthology, IEA based on PAK2 (Hsa)
- pgr (progesterone receptor): marker via orthology, IEA based on PGR (Hsa)
- prkca (protein kinase C, alpha): marker via orthology, IEA based on PRKCA (Hsa)
- ptges (prostaglandin E synthase): marker via orthology, IEA based on PTGES (Hsa)
- ptgs2 (prostaglandin-endoperoxide synthase 2): marker via orthology, IEA based on PTGS2 (Hsa)
- ptk2 (protein tyrosine kinase 2): marker via orthology, IEA based on PTK2 (Hsa)
- rb1 (retinoblastoma 1): marker via orthology, IEA based on RB1 (Hsa)
- rela (RELA proto-oncogene, NF-kB subunit): implicated via orthology, IEA based on RELA (Hsa)
- socs1 (suppressor of cytokine signaling 1): marker via orthology, IEA based on SOCS1 (Hsa)
- socs2 (suppressor of cytokine signaling 2): marker via orthology, IEA based on SOCS2 (Hsa)
- socs3 (suppressor of cytokine signaling 3): marker via orthology, IEA based on SOCS3 (Hsa)
- src (SRC proto-oncogene, non-receptor tyrosine kinase): implicated via orthology, IEA based on SRC (Hsa)
- st14 (suppression of tumorigenicity 14): marker via orthology, IEA based on ST14 (Hsa)
- stat5b (signal transducer and activator of transcription 5B): marker via orthology, IEA based on STAT5A (Hsa)
- tert (telomerase reverse transcriptase): marker via orthology, IEA based on TERT (Hsa)
- tff3 (trefoil factor 3, gene 1): marker via orthology, IEA based on TFF1 (Hsa)
- timp2 (TIMP metallopeptidase inhibitor 2): marker via orthology, IEA based on TIMP2 (Hsa)
- timp4 (TIMP metallopeptidase inhibitor 4): marker via orthology, IEA based on TIMP4 (Hsa)
- top2a (DNA topoisomerase II alpha): marker via orthology, IEA based on TOP2A (Hsa)
- tp53 (tumor protein p53): marker via orthology, IEA based on TP53 (Hsa)
- tymp (thymidine phosphorylase): marker via orthology, IEA based on TYMP (Hsa)
- vegfa (vascular endothelial growth factor A): marker via orthology, IEA based on VEGFA (Hsa)
- vegfb (vascular endothelial growth factor B): marker via orthology, IEA based on VEGFA (Hsa)
- XB5802829 (amphinase-4-like): marker via orthology, IEA based on ANG (Hsa)
- XB5895996 (provisional ortholog of carbonyl reductase 1): marker via orthology, IEA based on AKR1C3 (Hsa)

Disease: ductal carcinoma in situ
A breast carcinoma in situ that is characterized by being non-invasive, not having spread outside of the duct into the surrounding breast tissue, has material basis in abnormally proliferating cells, derives from epithelial cells.
Identifier: DOID:0060074
Synonyms: DCIS; ductal breast carcinoma in situ; Intraductal Carcinoma; intraductal carcinomas; noninfiltrating intraductal carcinoma; noninfiltrating intraductal carcinomas
Parent terms: is a breast carcinoma in situ; is a Ductal Carcinoma
Child terms with annotated genes: mammary Paget's disease (1)
